O-phosphoseryl-tRNA(Sec) selenium transferase activity
Caenorhabditis elegans, Gene Ontology annotations

Catalysis of the reaction: O-phospho-L-seryl-tRNA(Sec) + selenophosphate + H2O = L-selenocysteinyl-tRNA(Sec) + 2 phosphate.

Identifier: GO:0098621
Synonyms: O-phospho-L-seryl-tRNA(Sec):L-selenocysteinyl-tRNA synthase; O-phosphoseryl-tRNA:selenocysteinyl-tRNA synthase; phosphoseryl-selenocysteinyl-tRNA selenium transferase activity; SepSecS
Parent terms: is a selenotransferase activity; is a catalytic activity, acting on a tRNA
Aspect: molecular function
Evidence codes: IEA electronic annotation; ISS sequence or structural similarity

Genes annotated directly (1):
- secs-1 (O-phosphoseryl-tRNA(Sec) selenium transferase): enables, IEA; ISS
